microRNA set: Chromosome UScaf726
Species: Sus scrofa
Database: miEAA, miRBase Chromosomes precursor

microRNAs (1):
ssc-mir-140
